Organism: Homo sapiens
Source: MSigDB 2026.2.Hs, Human Phenotype Ontology

Members (15):
- ALB (albumin)
- CDK4 (cyclin dependent kinase 4)
- CPE (carboxypeptidase E)
- EEFSEC (eukaryotic elongation factor, selenocysteine-tRNA specific)
- GLI2 (GLI family zinc finger 2)
- IRS4 (insulin receptor substrate 4)
- KCNJ18 (potassium inwardly rectifying channel subfamily J member 18)
- MADD (MAP kinase activating death domain)
- NKX2-5 (NK2 homeobox 5)
- OTX2 (orthodenticle homeobox 2)
- POU1F1 (POU class 1 homeobox 1)
- SECISBP2 (SECIS binding protein 2)
- TBL1X (transducin beta like 1 X-linked)
- TG (thyroglobulin)
- THRB (thyroid hormone receptor beta)

Gene list: HP_ABNORMAL_CIRCULATING_FREE_T4_CONCENTRATION
Abnormal circulating free T4 concentration. A deviation from the normal concentration of free thyroxine (T4) in the blood circulation. Circulating T4 is almost entirely bound to specific transport proteins such as thyroxine-binding globulin (TBG) but it is the unbound (free) fraction that is able to enter tissues and exert effects. [PMID:30725738]
Exact source: HP:0033076
